Gene set: GOBP_REGULATION_OF_FATTY_ACID_BIOSYNTHETIC_PROCESS
Species: Mus musculus
Database: MSigDB 2026.2.Mm, GO biological process
Description: regulation of fatty acid biosynthetic process
Exact source: GO:0042304

Members (60):
Nr1h2, Hnf4a, Insig2, Pla2g3, Lpgat1, Gpihbp1, Mlxipl, Acadl, Kif12, Cop1, Pibf1, Ptgs2, Elovl5, Scap, Agt, Cd74, Il1b, Mid1ip1, Apoa4, Apoc3, Rgn, Klhl25, Nme2, Erlin2, Nr1h3,
Apoc1, Nme1, Abcd1, Edn2, Sirt1, Erlin1, Slc45a3, Ubr4, Srebf1, Insig1, Pdk4, Plaa, Avp, Brca1, Sirt2, Mapk9, Edn1, Cyp7a1, Apoa5, Dcaf5, Angptl4, Eif6, Fabp5, Kat2b, Gip,
Acadvl, Pla2g4a, Anxa1, Trib3, Ceacam1, Apoc2, Avpr1a, Wdtc1, Abcd2, Ceacam2
